retinitis pigmentosa 93
Xenopus tropicalis, Alliance of Genome Resources disease annotations

A retinitis pigmentosa characterized by mild to moderate rod-cone dystrophy with onset in the second or third decade of life. Patients have constricted visual fields with macular sparing and show mildly reduced visual acuity with mild to high myopia that has material basis in compound heterozygous mutation in the CC2D2A gene on chromosome 4p15.

Identifier: DOID:0061105
Synonyms: RP93
Parent terms: is a autosomal recessive disease; is a retinitis pigmentosa
Evidence codes: IEA electronic annotation

Associated genes (1):
- cc2d2a (coiled-coil and C2 domain containing 2A): implicated via orthology, IEA based on CC2D2A (Hsa)
